Organism: Homo sapiens
Source: miEAA, NPInter mature

microRNAs (2):
hsa-miR-34a-3p, hsa-miR-34c-5p

microRNA set: NONHSAG007207
